Organism: Mus musculus
Source: Gene Ontology annotations
Aspect: cellular component
Evidence codes: ISO sequence orthology; NAS non-traceable author statement

Genes annotated directly (4):
- Hnrnpab (heterogeneous nuclear ribonucleoprotein A/B): part of, NAS PMID:11134005
- Syncrip (synaptotagmin binding, cytoplasmic RNA interacting protein): part of, NAS PMID:11134005
- Apobec1: part of, NAS PMID:11134005
- A1cf (APOBEC1 complementation factor): part of, NAS PMID:11134005; ISO

Further genes annotated to more specific terms (1):
- Rbm47 (RNA binding motif protein 47)

GO term: mRNA editing complex
A protein complex that posttranscriptionally catalyzes insertion, deletion or substitution of nucleotides at multiple sites within nascent mRNA transcripts to produce mature mRNAs in eukaryotes.
Identifier: GO:0045293
Synonyms: editosome
Parent terms: is a catalytic complex
Child terms with annotated genes: apolipoprotein B mRNA editing enzyme complex (3)
